# microtubule associated complex

Organism: Homo sapiens
Source: Harmonizome dataset COMPARTMENTS Curated Protein Localization Evidence Scores
Set type: cellular component
Association: protein-cellular component associations by integrating evidence from manual literature curation
Measurement: association by literature curation

Any multimeric complex connected to a microtubule. (Gene Ontology, GO_0005875)

Genes (134):
- DNAH2 (dynein axonemal heavy chain 2)
- AURKC (aurora kinase C)
- DYNC1LI1 (dynein cytoplasmic 1 light intermediate chain 1)
- SNX4 (sorting nexin 4)
- DNAH17 (dynein axonemal heavy chain 17)
- HAUS1 (HAUS augmin like complex subunit 1)
- DYNC1H1 (dynein cytoplasmic 1 heavy chain 1)
- KATNB1 (katanin regulatory subunit B1)
- MEFV (MEFV innate immunity regulator, pyrin)
- NTRK1 (neurotrophic receptor tyrosine kinase 1)
- HAUS3 (HAUS augmin like complex subunit 3)
- PAFAH1B1 (platelet activating factor acetylhydrolase 1b regulatory subunit 1)
- HAUS2 (HAUS augmin like complex subunit 2)
- TPR (translocated promoter region, nuclear basket protein)
- DNAH8 (dynein axonemal heavy chain 8)
- DNAH7 (dynein axonemal heavy chain 7)
- HAUS8 (HAUS augmin like complex subunit 8)
- DNAH1 (dynein axonemal heavy chain 1)
- HAUS6 (HAUS augmin like complex subunit 6)
- HAUS7 (HAUS augmin like complex subunit 7)
- HAUS4 (HAUS augmin like complex subunit 4)
- HAUS5 (HAUS augmin like complex subunit 5)
- DYNLL1 (dynein light chain LC8-type 1)
- DNAH3 (dynein axonemal heavy chain 3)
- PEA15 (proliferation and apoptosis adaptor protein 15)
- DYNLT3 (dynein light chain Tctex-type 3)
- DCTN2 (dynactin subunit 2)
- RABGAP1 (RAB GTPase activating protein 1)
- ACTR1A (actin related protein 1A)
- ACTR1B (actin related protein 1B)
- KLC2 (kinesin light chain 2)
- EML1 (EMAP like 1)
- DYNC1LI2 (dynein cytoplasmic 1 light intermediate chain 2)
- DYNLRB1 (dynein light chain roadblock-type 1)
- AURKB (aurora kinase B)
- MID1 (midline 1)
- APPBP2 (amyloid beta precursor protein binding protein 2)
- MAP1B (microtubule associated protein 1B)
- KIF1B (kinesin family member 1B)
- DYNLT1 (dynein light chain Tctex-type 1)
- KIF15 (kinesin family member 15)
- RP1 (RP1 axonemal microtubule associated)
- BIRC5 (baculoviral IAP repeat containing 5)
- DYNC1I1 (dynein cytoplasmic 1 intermediate chain 1)
- PXN (paxillin)
- DCX (doublecortin)
- DYNLRB2 (dynein light chain roadblock-type 2)
- KIFAP3 (kinesin associated protein 3)
- MAP4 (microtubule associated protein 4)
- MAPT (microtubule associated protein tau)
- CHURC1 (churchill domain containing 1)
- CLIP2 (CAP-Gly domain containing linker protein 2)
- KIF3A (kinesin family member 3A)
- CDCA8 (cell division cycle associated 8)
- KIF3B (kinesin family member 3B)
- MAP2 (microtubule associated protein 2)
- DNAI2 (dynein axonemal intermediate chain 2)
- MAP7 (microtubule associated protein 7)
- RANBP9 (RAN binding protein 9)
- ODAD1 (outer dynein arm docking complex subunit 1)
- EML2 (EMAP like 2)
- MAP1A (microtubule associated protein 1A)
- DCTN3 (dynactin subunit 3)
- HDAC6 (histone deacetylase 6)
- STAU1 (staufen double-stranded RNA binding protein 1)
- DNALI1 (dynein axonemal light intermediate chain 1)
- FNTA (farnesyltransferase, CAAX box, subunit alpha)
- DYNC2H1 (dynein cytoplasmic 2 heavy chain 1)
- KIF2B (kinesin family member 2B)
- KIF25 (kinesin family member 25)
- KIF2A (kinesin family member 2A)
- KIF2C (kinesin family member 2C)
- KIF27 (kinesin family member 27)
- KIF23 (kinesin family member 23)
- KIF22 (kinesin family member 22)
- ASB14 (ankyrin repeat and SOCS box containing 14)
- DYNLT2 (dynein light chain Tctex-type 2)
- DNAL4 (dynein axonemal light chain 4)
- KIF5B (kinesin family member 5B)
- KIF5C (kinesin family member 5C)
- KIF5A (kinesin family member 5A)
- KIF13A (kinesin family member 13A)
- DNAI1 (dynein axonemal intermediate chain 1)
- COA8 (cytochrome c oxidase assembly factor 8)
- KIF20A (kinesin family member 20A)
- KIF24 (kinesin family member 24)
- KIF12 (kinesin family member 12)
- KIF4B (kinesin family member 4B)
- GPR142 (G protein-coupled receptor 142)
- DNAH12 (dynein axonemal heavy chain 12)
- DNAH10 (dynein axonemal heavy chain 10)
- DNAH14 (dynein axonemal heavy chain 14)
- KIF7 (kinesin family member 7)
- KIF6 (kinesin family member 6)
- KIF9 (kinesin family member 9)
- DYNC2LI1 (dynein cytoplasmic 2 light intermediate chain 1)
- KIF21A (kinesin family member 21A)
- KIF3C (kinesin family member 3C)
- KIF16B (kinesin family member 16B)
- DYNLL2 (dynein light chain LC8-type 2)
- KIFC2 (kinesin family member C2)
- KIFC3 (kinesin family member C3)
- DCTN1 (dynactin subunit 1)
- KIF4A (kinesin family member 4A)
- STARD9 (StAR related lipid transfer domain containing 9)
- CENPE (centromere protein E)
- KIF1C (kinesin family member 1C)
- KIF1A (kinesin family member 1A)
- KIF21B (kinesin family member 21B)
- KIF11 (kinesin family member 11)
- KIF17 (kinesin family member 17)
- KIF14 (kinesin family member 14)
- DNAH9 (dynein axonemal heavy chain 9)
- DNAH11 (dynein axonemal heavy chain 11)
- KIF26A (kinesin family member 26A)
- KIF26B (kinesin family member 26B)
- KIF18A (kinesin family member 18A)
- KIF18B (kinesin family member 18B)
- KIFC1 (kinesin family member C1)
- KLC4 (kinesin light chain 4)
- DYNC1I2 (dynein cytoplasmic 1 intermediate chain 2)
- DCTN4 (dynactin subunit 4)
- KLC3 (kinesin light chain 3)
- KIF13B (kinesin family member 13B)
- NDEL1 (nudE neurodevelopment protein 1 like 1)
- YWHAE (tyrosine 3-monooxygenase/tryptophan 5-monooxygenase activation protein epsilon)
- DCTN6 (dynactin subunit 6)
- LRP8 (LDL receptor related protein 8)
- TRIM54 (tripartite motif containing 54)
- GABARAP (GABA type A receptor-associated protein)
- ACTR10 (actin related protein 10)
- DNAH6 (dynein axonemal heavy chain 6)
- DNAH5 (dynein axonemal heavy chain 5)
- DNHD1 (dynein heavy chain domain 1)
